Organism: Xenopus tropicalis
Source: Gene Ontology annotations
Aspect: molecular function
Evidence codes: IBA biological aspect of ancestor

Genes annotated directly (1):
- zpr1 (ZPR1 zinc finger): enables, IBA

GO term: translation elongation factor binding
Binding to a translation elongation factor, any polypeptide factor involved in the peptide elongation in ribosome-mediated translation.
Identifier: GO:0061770
Parent terms: is a protein binding
